# branchiootorenal syndrome

Organism: Caenorhabditis elegans
Source: Alliance of Genome Resources disease annotations
Evidence codes: IEA electronic annotation; IMP mutant phenotype

A syndrome characterized by branchial arch anomalies (branchial fistulas, clefts, or cysts), hearing impairment, structural defects of the outer, middle, and inner ear, and renal abnormalities.

Associated genes (5):
- unc-39 (Homeobox protein unc-39): implicated, IMP (e257) PMID:15282156
- eya-1 (Protein phosphatase eya-1): implicated via orthology, IEA based on EYA1 (Hsa), Eya1 (Mmu), eya (Dme)
- pax-1 (Paired box protein 1 homolog): implicated via orthology, IEA based on PAX1 (Hsa)
- ceh-34 (Homeobox protein ceh-34): implicated via orthology, IEA based on SIX1 (Hsa)
- ceh-33 (Homeobox protein ceh-33): implicated via orthology, IEA based on SIX1 (Hsa), Six1 (Mmu)

Identifier: DOID:14702
Synonyms: BOR syndrome; branchio-otorenal dysplasia; branchiootorenal dysplasia; BRANCHIOOTORENAL SPECTRUM DISORDERS; Branchio-Oto-Renal Syndrome; Branchio-Otorenal Syndrome
Parent terms: is a autosomal dominant disease; is a chromosomal disease; is a syndrome; is a Premature Aging; is a Multiple Abnormalities
Child terms with annotated genes: branchiootic syndrome (3); branchiootorenal syndrome 1 (1); branchiootorenal syndrome 2 (1)
